# PMC2882531__F1

Organism: Homo sapiens
Source: Harmonizome dataset PFOCR Pathway Figure Associations 2023
Set type: pathway

Retinoids for Treatment of Retinal Diseases (Pathway Figure Optical Character Recognition, )

Genes (7):
RDH5, ABCA4, RPE, LRAT, RDH12, RPE65, RDH8

Study: PMC2882531
Link: https://pfocr.wikipathways.org/figures/PMC2882531__F1.html
